# TG(22:0/18:3(6Z,9Z,12Z)/18:3(9Z,12Z,15Z))

Organism: Homo sapiens
Source: Harmonizome dataset HMDB Metabolites of Enzymes
Set type: metabolite
Association: protein-metabolite associations by manual literature curation
Measurement: association by literature curation

Genes (34):
- APOA1 (apolipoprotein A1)
- APOA4 (apolipoprotein A4)
- APOA5 (apolipoprotein A5)
- APOB (apolipoprotein B)
- APOC3 (apolipoprotein C3)
- APOE (apolipoprotein E)
- CD36 (CD36 molecule (CD36 blood group))
- CEL (carboxyl ester lipase)
- CES1 (carboxylesterase 1)
- CETP (cholesteryl ester transfer protein)
- CPT1A (carnitine palmitoyltransferase 1A)
- CPT1B (carnitine palmitoyltransferase 1B)
- CPT2 (carnitine palmitoyltransferase 2)
- DGAT1 (diacylglycerol O-acyltransferase 1)
- DGAT2 (diacylglycerol O-acyltransferase 2)
- LIPA (lipase A, lysosomal acid type)
- LIPC (lipase C, hepatic type)
- LIPE (lipase E, hormone sensitive type)
- LIPF (lipase F, gastric type)
- LIPG (lipase G, endothelial type)
- LPL (lipoprotein lipase)
- MGLL (monoglyceride lipase)
- MOGAT1 (monoacylglycerol O-acyltransferase 1)
- MOGAT2 (monoacylglycerol O-acyltransferase 2)
- MOGAT3 (monoacylglycerol O-acyltransferase 3)
- MTTP (microsomal triglyceride transfer protein)
- P4HB (prolyl 4-hydroxylase subunit beta)
- PLB1 (phospholipase B1)
- PNLIP (pancreatic lipase)
- PNLIPRP1 (pancreatic lipase related protein 1)
- PNLIPRP2 (pancreatic lipase related protein 2 (gene/pseudogene))
- PNPLA3 (patatin like domain 3, 1-acylglycerol-3-phosphate O-acyltransferase)
- PNPLA4 (patatin like domain 4, phospholipase and triacylglycerol lipase)
- SLC27A1 (solute carrier family 27 member 1)

Link: http://www.hmdb.ca/metabolites/HMDB46674
